Gene set: carboxy-lyase activity
Species: Homo sapiens
Database: Harmonizome dataset GO Molecular Function Annotations 2025
Description: Catalysis of the nonhydrolytic addition or removal of a carboxyl group to or from a compound. (Gene Ontology, GO_0016831)
Link: http://amigo.geneontology.org/amigo/term/GO:0016831
Set type: molecular function
Association: gene-molecular function associations from curated gene annotations
Measurement: association by literature curation

Genes (29):
- ACMSD (aminocarboxymuconate semialdehyde decarboxylase)
- ACOD1 (aconitate decarboxylase 1)
- AZIN1 (antizyme inhibitor 1)
- AZIN2 (antizyme inhibitor 2)
- BCKDHA (branched chain keto acid dehydrogenase E1 subunit alpha)
- COQ4 (coenzyme Q4)
- CSAD (cysteine sulfinic acid decarboxylase)
- DDC (dopa decarboxylase)
- DDTL (D-dopachrome tautomerase like)
- ECHDC1 (ethylmalonyl-CoA decarboxylase 1)
- FAHD1 (FAH domain containing oxaloacetate decarboxylase 1)
- GAD1 (glutamate decarboxylase 1)
- GAD2 (glutamate decarboxylase 2)
- GADL1 (GAD like acidic amino acid decarboxylase 1)
- GGCX (gamma-glutamyl carboxylase)
- HECA (HECA ribonucleoprotein granule regulator)
- MLYCD (malonyl-CoA decarboxylase)
- MVD (mevalonate diphosphate decarboxylase)
- NPR2 (natriuretic peptide receptor 2)
- PAICS (phosphoribosylaminoimidazole carboxylase and phosphoribosylaminoimidazolesuccinocarboxamide synthase)
- PCDHB16 (protocadherin beta 16)
- PCK2 (phosphoenolpyruvate carboxykinase 2, mitochondrial)
- PISD (phosphatidylserine decarboxylase)
- PPCDC (phosphopantothenoylcysteine decarboxylase)
- SLC25A21 (solute carrier family 25 member 21)
- UMPS (uridine monophosphate synthetase)
- URAD (ureidoimidazoline (2-oxo-4-hydroxy-4-carboxy-5-) decarboxylase)
- UROD (uroporphyrinogen decarboxylase)
- UXS1 (UDP-glucuronate decarboxylase 1)
